Transcription factor: ZNF174 (zinc finger protein 174)
Species: Homo sapiens
Database: ChEA3 tissue library, other lower GI
Content: genes co-expressed with the factor in samples of this tissue

Co-expressed genes (300):
RP11-267J23.4, UBXN8, RP11-104G3.2, SYNJ2BP-COX16, RP5-875O13.6, NUDT7, TMEM191B, CDRT15P1, GAPDHS, LMO7DN, STAC3, ABHD16A, RP11-111F5.5, MANEAL, ENPP7P1, ZNF705A, INHCAP, C6orf47, MICE, KRT8P46, IFITM4P, RP11-425L10.1, ZNRF2P2, DCP1A, UCHL3,
RP3-465N24.5, RP13-210D15.9, TCL1B, RP5-937E21.8, RP4-803A2.2, AC055876.1, AC090958.5, RP11-167N24.3, RNF2P1, RP11-368M16.7, MYADML2, RP11-23J9.6, ST7, PRIM2, GOLGA8M, RP11-123K3.4, AC093724.2, ALX3, OR10Y1P, CCDC192, FBP2, LINC00431, MED28P7, RP11-382B18.5, LMAN1L,
NME2P1, RP5-1059H15.1, LA16C-306E5.2, CH17-478G19.2, ENPP7P7, RP11-508N22.9, SERPINA15P, KIZ, AC007228.8, GS1-114I9.3, XX-FW81066F1.2, RPL23AP87, RPS21P4, PDZK1P1, BP-2171C21.2, RP11-529I21.2, GS1-600G8.4, UOX, IFNWP19, RP11-885B4.2, BMS1P21, RBMY2TP, TRBV27, RP11-690I21.3, RP11-440I14.4,
CYP4F23P, RP11-586K12.13, MOXD2P, PPP1R2P1, PCBP2P1, NBPF5P, OR8B1P, PGBD4P3, OR52V1P, CEACAM20, GPR79P, RP1-37E16.12, LY6L, RP11-403I13.4, PFN1P3, ENPP7P3, FAM187B2P, TMEM247, AKR1C8, SLC25A24P1, CTD-2547E10.6, FAM74A3, AC096579.13, RP11-15B24.3, OR8T1P,
RP11-141C7.5, RP11-84A14.6, RP11-454P7.3, SVIL2P, BTNL10P, RP11-12A20.11, ANTXRLP1, DEFB109D, TRBV11-1, HMGN2P47, TRGV1, VENTXP6, ATXN3L, BMS1P7, SPDYE18, RP11-474N8.9, NIPA2P1, HMGN2P20, OR5BA1P, RP1-172N19.1, HCG22, SNX18P26, PAGE5, PFN1P6, RP11-495P10.9,
RP11-403I13.9, NBPF7P, CPLX3, KRT89P, AC005779.2, RP11-157L3.6, PTCHD3P1, AC114737.3, RBMY2EP, ANTXRL, DEFB109B, CTD-2134P3.2, PGAM2, RP11-98L12.2, AC010642.2, MS4A15, CTD-2575K13.6, OR2U1P, OR5BK1P, HNRNPA1P7, AC025263.3, GLUD1P6, SLC25A24P2, RP11-96C23.11, API5P2,
RP11-505K9.4, GS1-259H13.13, OR5BT1P, SLC6A21P, PFN1P9, RP11-27I1.4, RP11-403P17.5, AP002884.2, RP11-303G3.6, CCDC179, TRGV3, RP11-402G3.5, RPL23AP1, MRPS6P2, RP11-697N18.3, AP005242.1, ZBTB45P1, RP11-10K17.3, RP11-345F18.1, ST3GAL1P1, CCDC196, HCG9P5, TRGV5, CTXN2, RP11-77K12.5,
CHRM1, AC130709.1, RP11-69H7.2, AF213884.1, CDRT15, RPL7P60, C1QTNF9B, RIOX1, PFN1P4, RP11-536C10.20, RP11-741G21.1, FADS2B, MYH1, HSFY2, RP11-50E11.2, PKD1L3, TRGV4, IGHE, AC243587.1, HMGN2P5, ALPP, C5orf67, FAM25A, OR52H2P, RP11-1223D19.2,
RP11-214K3.25, BMS1P3, RP11-481L19.3, RP5-875O13.7, LILRP2, RP11-262H14.11, PARP4P3, RP11-343C2.9, ACSM4, PTMAP4, SULT1A3, CD99P1, RPL23AP11, RP11-392E22.5, PFN1P10, RP11-369J21.13, AC073464.7, RP11-141C7.2, LRRC77P, ENPP7P2, IMPA1P1, NBPF4, NBPF6, RP11-64D22.5, XXBAC-BPG181B23.6,
ZBTB32, RP11-481L19.2, CTC-479C5.6, RFPL1, RP4-614O4.11, HMGN2P28, ACTN3, SPTLC1P1, POLDIP2, SNX18P2, SMURF2P1, R3HDML, RP11-55J15.2, OOSP1, AC144568.4, NUP210P3, RP3-370M22.8, FAM86FP, TRBV11-3, CTC-295J13.3, UBE2L2, ZNF705EP, IGHVII-44-2, RP11-100G15.12, GREP1,
RP11-343C2.7, AP1B1P1, RPL23AP18, HMGN2P27, PPP2R2D, TEN1, RP11-128B16.5, MT1CP, HCG27, COX7BP2, NKAPP1, RNY4P13, ENPP7P4, RP11-83J16.3, RP11-23J9.7, RPS24P14, RPL23AP51, SERGEF, RP11-58C22.1, CTD-2313N18.7, RPS9P1, PPP1R2, HNRNPA1P62, FIGNL2, RP11-17M15.2,
FAM27B, RP11-723O4.3, RP11-550I24.3, VPS11, IL36RN, AGAP13P, GCSHP3, AC007283.4, AC213203.1, RP11-433C9.3, RP11-72I2.1, DEFB131A, FAM25G, RP11-1281K21.2, ACOT6, CH17-13I23.3, HMGB3P20, FAM25BP, AC010547.9, RP4-631H13.6, CTC-250P20.2, MT1DP, RP11-404P21.9, CPSF1P1, SIGLEC22P
